Organism: Homo sapiens
Source: Enrichr library Rummagene signatures
Set type: gene sets mined from supplementary tables of open-access papers
Resource: https://rummagene.com/

Labelled up (1278):
STK3, ABCA4, MAP1B, CLCF1, APMAP, CERK, NMI, PSG8, LDLRAD2, TRIM14, PEDS1, ZDHHC17, LAMA3, BTC, NGFR, FZD9, LACC1, RANBP2, HELZ2, RIPOR3, CAPN13, SPATA18, CTXN1, MYL6, MAB21L4,
ALDH1B1, HTATIP2, MFSD11, SGPP1, CSRNP1, SLC30A4, ANXA3, CC2D1B, MRPS17, CCNYL3, TLR6, ZNF467, ENPP1, PSMD14, IL13RA1, LCP1, MSRB1, DZIP3, TNS3, UNC79, NPR1, BOK, MMP24, NFKBIE, DNAJB6,
SEMA3D, TRIM47, CDC14B, TIMP2, MINK1, RIT1, CTSD, ABCG2, SLFNL1, LAMC2, CCDC71L, NECTIN3, PVR, HOXA13, ZDHHC18, ZFYVE26, ACE2, EPHA2, TSPAN1, ASB9, DNAH7, STRADB, PIP4K2C, PNRC1, SH3RF2,
MATN3, LAMB1, PSG9, SPNS2, INSYN2A, CASP9, VIL1, TNFRSF10D, CTSV, PACSIN3, FSD1, RELB, CCDC184, DBNDD2, STAT3, HRCT1, COL5A1, ZNF716, PDLIM1, TDRD7, RUSC2, APEX2, CACNG4, IGFBPL1, IRX2,
MVP, KY, MAOA, FSCN1, FPR3, CEACAM3, PLA2G4C, MAFG, SLC2A4, SH3BGRL, GSTA3, RBMS1, LRRC42, DNAJB2, LAD1, BPGM, CDC42BPG, OAS1, GRB7, FAM131C, LRRC2, CCR3, PARM1, CBLB, GGCX,
PPL, PLXNB2, DDX47, MAF, AHRR, GBP1, NPTN, PPM1H, LHX4, RNF146, HGD, DISP2, CAMSAP2, GLCCI1, F2R, FN1, SLC9A1, HMG20A, RAB9B, LZTS3, ZCCHC18, PAFAH2, SNCG, BAZ2A, CCN5,
TMEM156, SLC31A2, HMCN1, NFKB2, HBEGF, PALM, TPM1, S1PR4, SLC22A15, COL12A1, NOMO1, RHOV, MYL7, LTBR, CARD14, TDRKH, IFI27L2, STX11, CLEC2D, BATF, SH3TC2, ASIC1, LASP1, MBOAT2, RAPGEF3,
POU6F2, SERPINE2, SLC45A3, EPHA1, PHLDB3, IVL, TMOD2, NEDD9, ALDOA, NMNAT2, KCNMB4, CAPN5, FAM171A1, TCP11L2, MAPK4, TMEM65, MMD, MOSPD1, CAP1, HOXA1, CYTH3, THBD, MR1, ABHD4, KCTD14,
RALGAPA1, BIRC3, GALE, ADAM29, MICAL1, SLFN5, PLEKHH3, ALPP, TAGLN, CTRB2, GPR20, GFPT2, STK40, BCO1, SYNGR3, TWIST2, RAB32, LRP11, ATOSA, NOTCH3, ZNF827, OVGP1, NEDD4L, S100A4, LACTB,
CRIP2, ZNF341, ERP27, SHFL, HDAC7, GPR87, QSOX1, JPH2, DUSP10, DDAH1, ODAPH, BDKRB2, LYPLAL1, TJP2, DGKA, PCDH9, PDGFB, MARCKS, SYNE1, TACSTD2, ITGB8, LMO7, PAWR, UNC93B1, RARG,
PPT1, S100A16, ALCAM, MED22, PLEKHM3, SCARA3, AKAP6, NOG, SLC20A2, ATP1B1, TRIM29, RAB8B, MED9, LXN, CYSTM1, CAPG, QKI, PLXNA2, DNAAF9, TTC9, YWHAG, ARHGEF16, CGN, ZNF532, TSC22D2,
ZNF490, NACC2, ZNF708, ARHGAP27, MGLL, CCDC80, ITPRID2, HRNR, ITGAM, ZYX, RAB23, LIMA1, SLC41A2, PCDHA10, RUNX2, ARL15, TIGD2, SEC23A, CRISPLD2, MPZL2, TPTEP2-CSNK1E, EGF, GRHL1, ZBTB18, GPNMB,
ENDOD1, SMYD2, CEACAM21, GPX2, PCP4L1, MCOLN1, ACTR3, ENAH, HOXC13, DENND1A, TRIM45, IRF1, SNX11, USP2, H2BC13, SYNPO, AREG, TNS4, TNFSF15, KLF6, KCNC4, IGSF3, SH3GL1, PDLIM7, MYLK,
PPP2R3A, CBX4, CDS2, FZD2, CEACAM4, ANKRD1, AGPAT2, TMC8, TXN, DSTN, ZMAT3, DOCK5, STK39, HEG1, NR4A3, CLIP4, PXN, NUAK1, APOL6, ANKRD45, LPCAT4, SERPINA11, INAVA, RAB33A, PXDN,
HNMT, SGTB, ARPC5, VAT1, ATP6V0D2, CCN2, PINK1, SRPK3, UBD, CYREN, HSPH1, TRAM1L1, PDCL3, ANXA2, FIGN, DUSP5, C2CD4D, BAIAP2L1, MAP7D1, GSTA2, KRT81, GABBR2, NOMO3, LRRC3, TMEM150C,
GJC2, NKX2-8, DAB2IP, SPOCD1, DNER, MUS81, CHST3, RND3, CCNYL1, FSCN2, GDF15, ME1, NOVA2, SAMD9L, HERC3, CDC42EP3, SFMBT2, RFK, ETV5, CAV2, ZNF117, SFTPA1, TENT5B, CST6, TMEM63A,
FAM174A, DSG2, TRAPPC12, MYL12B, CRX, GPX3, VEGFC, ACTBL2, PLBD2, CXCL10, UBALD2, CDO1, RASD2, EVPL, NABP1, CEACAM5, CD81, PTPRN2, NUP58, TMPRSS11E, TAGLN2, RASD1, ERO1A, CDH3, FAM241B,
FBXW10, RP2, THEM5, TNFAIP1, FAM25C, AFF3, KIAA0513, CEACAM7, WNT6, KRT16, RAPGEF2, LMOD1, FLNB, COL4A4, NR2F2, RAB9A, PTK2B, MYLIP, FAM110C, OSBPL10, PDK4, CXADR, BANK1, KTN1, TOR1B,
MUC20, LRP1B, LAMA5, NIPAL3, ILK, B4GALT4, ABCA1, MMP9, PDE4D, SIK1, CORO1C, CASP4, NUMBL, KIF5C, TBC1D8B, PAG1, HTR1F, STYK1, CLIC3, OSTM1, FUT9, PLXNA3, MAP3K14, TUBB2A, SRCAP,
DIPK1A, FSTL3, AKR1B10, RASSF5, ACAA2, TLR2, DIO2, IDH2, ARHGAP42, MSX1, TMEM86A, BMPR1B, CLDN1, SRF, ADAM9, PALM3, ZNF595, PSG6, AVEN, TIMP4, UBXN11, SLC35E4, CYP1B1, MMP13, VTN,
RAB42, CCR1, TFEB, CAPN8, CRIM1, SHC2, VASP, PARP9, SCUBE3, MAPKBP1, TRIO, IQSEC1, VGLL1, FAM167A, XKR8, BABAM2, NAP1L2, TTC39C, ENC1, TINAGL1, CEP19, TSPAN2, UTRN, RGP1, IL23A,
PRKAG2, VSTM5, ACTN4, SWAP70, CHMP4BP1, SLC17A5, MACC1, GBP3, SH2D4A, MAML2, TIGAR, PSEN1, SSH2, ACTG1, CSRNP2, SMTN, SLC5A8, SFXN3, AK9, LATS2, CBLN3, NCF2, CYP1A1, KIF21A, RCBTB2,
SUPT5H, MBD5, CDKN2B, KRT80, TGM1, MUC1, ADCY6, KRT14, CSNK1E, EXTL1, LYPD6B, RHOQ, MLLT11, CACHD1, HECW2, CD36, KRT9, FBXO32, IL6R, CASP7, AJUBA, CAPN2, BTG2, TAB3, CLSTN3,
B4GALNT1, PIP5K1C, PRKG1, TCHHL1, MYL12A, DENND11, VGLL3, TMEM87B, DUSP1, MRC2, CAST, NTN4, EREG, CD3E, ARPC2, TMSB4X, PROM2, SH3D19, ALOX5AP, SIL1, CRABP1, CD151, ANKRD13D, SLC36A1, STX12,
S100A11, HMGN5, SP110, RTL8A, CHMP1B, CDKL2, MICALL1, HOXB9, IFI27, GJB3, RIMKLA, TNFRSF10A, TAX1BP3, TMEM140, SLC9A7, SMIM5, TMEM63C, PNMA2, PRSS8, IRF6, LRP10, KDM6A, EDN2, PLXNB3, KCNMB1,
ITGB1, UNC13B, OSMR, UBASH3B, CGA, ATP2B1, NHP2, MOB3B, TFPI, TNIK, GPR107, TLR7, THBS1, SH3BP2, UNC5C, KCTD10, ITGA5, LEPROT, FGD6, ST14, ADGRF4, ACOT1, CDYL2, CYRIA, FBXO48,
TNFRSF10B, CPQ, PTPA, PBXIP1, ULBP2, CLEC3A, SPHK1, MYO1E, ZDHHC7, LMNA, ABCB8, KLHDC7A, TRAF5, METTL22, KRT86, PRRT3, FAM25G, AKAP13, FAS, AHR, AOX1, KNDC1, MPZL3, MED15, STBD1,
FBXW11, RTP3, GXYLT2, PLEKHN1, CABCOCO1, ARRDC1, XKR7, DAPK3, ITGA3, TNFRSF10C, GPRIN3, KRT83, PPP1R14C, IFNGR1, ITGB4, AGRN, CDC14C, KCTD21, ACOT2, PCDH10, DMPK, DNAH5, INF2, MEAK7, TPD52,
ARAP2, KHNYN, NREP, MTMR11, ARL6IP5, MICAL2, LHFPL6, ARSJ, SIDT2, HCCS, IGF1R, ZNF728, MYOZ1, SLCO4C1, PALLD, MAFB, UBC, ARID3A, GLMP, RASSF3, DUSP19, ENTPD4, ARL14, TICAM1, SLC39A1,
CALHM3, HTR1D, ITGB3, ACTG2, GLP2R, LDB3, COL3A1, CD177, CLIP1, SPTBN1, SEMA3A, PCDHGA7, NPC1, DOCK3, KLHL20, SRPX2, MYH9, ZNF462, JUP, TFPI2, FERMT2, GM2A, PMEPA1, KRT7, FKBP15,
SH3BGRL3, GPRC5A, CCNYL2, FAM114A1, MYO10, LRP2BP, MAN1B1, EID3, MISP, ZNF804B, NHSL2, PSG1, CEACAM1, MEF2A, FZD5, KDM3A, CD59, BCAP31, PDE4DIP, BEND6, IFI27L1, NFE2L3, HLA-DQB2, CFL1, ID4,
NINJ1, PROSER2, RHEB, ITGAV, CCDC28A, TM7SF3, CREB3, LARP6, OSBP2, PCGF3, PGM2L1, ANKRD35, PKP1, NUAK2, HPGD, UACA, GPR37, SCG5, ADAM21, MRPS35, PACS1, KCNN4, XKR6, USO1, TMC7,
RBMS2, PSG4, CEACAM6, TRIM67, ARHGAP31, STRA6, SDC1, FLVCR2, EHD1, WBP2NL, CLCN4, ANKRD34B, PTK6, EPHB2, EPS8L2, BCAR1, LYPD3, SGSM1, SLC2A5, RPS27L, NOMO2, PTGER4, SLC35D2, LIF, RUBCN,
HSPG2, GOLM1, BEND7, HGH1, TRAFD1, PDLIM3, LMCD1, SAMTOR, PRKAB2, IP6K2, PREP, LAMP3, SORT1, IGFBP2, TEP1, AKR1B15, PPME1, CCDC6, CTRB1, RDH11, LTBP4, COL1A1, GSTK1, SCARB2, SELL,
ZCCHC12, DBN1, RTKN2, MICALL2, COTL1, RSAD2, KCNK3, CAV1, EDC3, ACVR1C, TGFB2, TPM2, RNF224, TIMP3, CHMP4B, PLEKHF2, DDIT4, LUM, TPM4, RAB27B, NAIF1, ADARB2, WEE1, GBP2, TNFRSF12A,
FAM25A, ARHGAP29, RGS3, ZNF90, LMBR1L, SEMA3E, SCYL3, MAPK11, UCP2, DPP4, SLC67A2, LAPTM5, SEMA4F, RFX8, NEDD4, CYSRT1, OTULINL, SCRN3, SYT10, APOE, ZSWIM4, QPRT, TSPAN3, MAFK, SARM1,
ETFA, ANKRD22, TRIM62, TMEM217, MGST1, DDA1, GLIS3, SLC2A6, RANGAP1, IL17RD, TMPRSS13, FBXW10B, TPCN1, NHS, PCDHAC2, SPTBN2, RTL8B, ISG15, DZIP1L, SFN, HHIPL2, ACTN1, DNAJC1, RFTN1, CD46,
GOLGA7B, CAPZB, CXCR1, LYN, IGF2BP1, OGT, PHLDA2, GCA, CEMIP2, ARHGEF37, ALPG, FAIM2, AARD, ACOT9, CAVIN1, NAV2, RGS9BP, CXCL16, VAMP8, JCAD, PDLIM5, SLC25A23, VASN, ZNF641, MPRIP,
TAF13, STK38, DIP2B, POLD4, BIK, CFLAR, DCUN1D3, TRAK2, FXYD5, NEBL, HACD2, DHRS3, LYPD1, MB21D2, SH3BGR, SPOCK2, KLF7, NYNRIN, CAMK2N1, LAMB3, PTP4A1, SCHIP1, JAG1, SLC44A2, ATP10D,
PLCXD2, RABAC1, ADM, AOPEP, KPNA7, CRIPT, TCIM, SOX9, FGF11, USP41P, STK32A, SESN2, CALD1, ARHGDIB, STOM, TXNRD2, MYORG, SLC7A11, CHAC1, TAT, ALDH3B1, UBE2QL1, LOXL2, KIF1B, KLF5,
SACK1A, PFKP, NECTIN2, CCPG1, POPDC1, CDH8, CDK5R2, TLN1, NOCT, RASA3, TRAPPC8, SLCO2A1, GSTA1, ZNF726, DSC2, BASP1, HS6ST3, STON2, CYRIB, PAM, NANS, BHLHE40, AP2B1, SASH1, APLP2,
S100A9, TRPV3, IDS, RAB39A, GLDN, PDE7B, DOK7, ATOX1, ERC1, KIFC3, SPECC1, CTPS1, ABRACL, SLC39A14, BNIP3L, POLR1D, NPPB, PPP1R12A, SBK1, LIPH, CCDC68, DNAJB4, MMP1, TNFRSF21, GNAO1,
UGP2, TANC2, KLF12, CLU, SEMA7A, ZNF687, AMER2, LONRF3, CDH5, KALRN, CCND2, GSTA5, OTUD7A, ZDBF2, NOTCH2, MAPK14, SLC9A2, BMAL1, NECTIN4, PLEKHG2, S1PR2, STEAP4, HFE, SORCS2, LAMP1,
TLCD2, ASAH1, CXCR6, CRH, LDAF1, USP18, PDE10A, INHBA, SLC25A4, ZNF732, TMEM151A, ERRFI1, PTPRJ, CSRP1, IFFO2, EPAS1, PIK3C2B, PSG7, DRD1, PPP1R3G, DUSP4, MAN2B1, ZNF365, HLA-DQB1, LGALS1,
ULBP1, IKZF2, COL15A1, KREMEN2, ITGA2, CAB39, HCN4, HPCAL4, CATSPERT, TUBA4A, ABCC3, APBA1, RASAL1, ACP7, PAQR7, DOCK6, KLRG2, ARHGAP1, TCF7L1, EGLN3, ARID5B, SORL1, ROGDI, ZNF718, IPPK,
LAMC1, DAPP1, SLC1A1, PITPNM1, RNF125, CNN2, STK38L, SPTAN1, CARMIL1, RTL8C, TMEM217B, NR4A1, PLEKHO1, ALDH1A2, BMAL2, CDH16, PSG3, CTSL, TRAF4, PEAK1, KLF3, CLDN9, GRB2, MEIOC, KIF3A,
ZC3H12A, GLRA3, TGFBI, TAF5L, CLIC4, CBL, GJB4, EMB, RSU1, FPR2, MAPRE3, HHEX, TUBB6, APH1B, KRAS, RRAS, SYNPO2, FRMD6, STX7, HRC, TAF10, GPRC5C, MOB3C, VMP1, SPRING1,
CYB5R1, KLHL7, CASP5, DMKN, ELMO2, ARPP21, FBXL18, MYO5B, CERKL, SCCPDH, EGFR, LRRC10B, FNDC3B, SAMD4A, CUEDC1, TMEM45B, MAP3K10, KIAA1217, CDKN2A, ANXA2P2, SLC9A4, FAM20C, HSPB1, TRAPPC14, VAT1L,
EPPK1, WNT7B, OTUB2, CDK6, COL5A2, MICAL3, MUL1, RAB6B, VAV3, ID3, GSN, PARD3, PDGFA, SCN1B, MTRFR, MCAM, GADD45A, L1CAM, SFTPA2, AP3B2, APOD, GALNT7, STPG1, CCDC85A, PHLDA3,
PCDH7, CPE, ELL2, RIMS3, ACTA2, GALNT10, MAN2A1, POU2F3, SLC39A8, OSGIN1, UNC13D, DNAJB1, NALF1, SNTB1, STAM2, NPEPPS, EDN1, SIK2, ALPI, KLHL42, WWTR1, OXTR, SH3BGRL2, FAT4, DST,
KRT17, DVL3, HACD1, RAB20, KLF13, YPEL2, EDIL3, ADAMTS1, BMP1, MAP2, TNFSF9, ULK1, ZNF746, STXBP5, GCNT4, ULBP3, PEDS1-UBE2V1, CPPED1, MID1, DRC10, SUCLG1, NOL4L, KIF13B, EXT1, FLNA,
STARD5, CCN1, CREG2

Set: PMC4792926-ncomms10810-s2.xlsx-list 3 shG9a Up Genes-Gene
Study: PMC4792926
